Organism: Homo sapiens
Source: Rat Genome Database disease ontology annotations
Evidence codes: IAGP association of genotype and phenotype

Genes annotated directly (1):
- MIEF2 (mitochondrial elongation factor 2): IAGP from ClinVar; IAGP from OMIM

Disease: combined oxidative phosphorylation deficiency 49
A combined oxidative phosphorylation deficiency that has material basis in homozygous or compound heterozygous mutation in the MIEF2 gene on chromosome 17p11.2.
Identifier: DOID:0112110
Synonyms: COXPD49
Parent terms: is a autosomal recessive disease; is a combined oxidative phosphorylation deficiency
